embryonic development via the syncytial blastoderm (GO:0001700)
Drosophila melanogaster, FlyEnrichr library GO Biological Process 2018

Set type: genes annotated to a Gene Ontology biological process

Genes (140):
- a6 (a6)
- Abl (Abl tyrosine kinase)
- Ack (Activated Cdc42 kinase)
- AGO2 (Argonaute 2)
- alph (alphabet)
- aop (anterior open)
- Apc2 (Adenomatous polyposis coli 2)
- arm (armadillo)
- ash1 (absent, small, or homeotic discs 1)
- Atpalpha (Na pump alpha subunit)
- bic (bicaudal)
- blp (black pearl)
- bsk (basket)
- Btk (Bruton tyrosine kinase)
- Bx42 (Bx42)
- cbt (cabut)
- Cdc42 (Cell division cycle 42)
- cdi (center divider)
- CG43324 (uncharacterized protein)
- chic (chickadee)
- chn (charlatan)
- chrb (charybde)
- cno (canoe)
- Col4a1 (Collagen type IV alpha 1)
- cora (coracle)
- CtBP (C-terminal Binding Protein)
- cv-c (crossveinless c)
- CycB (Cyclin B)
- Dab (Disabled)
- Ddx1 (Dead-box-1)
- dib (disembodied)
- dlg1 (discs large 1)
- Doc1 (Dorsocross1)
- Dok (Downstream of kinase)
- dpp (decapentaplegic)
- drk (downstream of receptor kinase)
- ecd (ecdysoneless)
- EcR (Ecdysone receptor)
- ed (echinoid)
- Egfr (Epidermal growth factor receptor)
- Eip63E (Ecdysone-induced protein 63E)
- Elba1 (Early boundary activity 1)
- exu (exuperantia)
- FER (FER tyrosine kinase)
- gbb (glass bottom boat)
- Ggamma1 (G protein gamma subunit 1)
- grp (grapes)
- gw (gawky)
- Hakai (hakai)
- hep (hemipterous)
- hid (head involution defective)
- Hsc70-4 (Heat shock protein 70 cognate 4)
- InR (Insulin-like receptor)
- jar (jaguar)
- Jra (Jun-related antigen)
- jumu (jumeau)
- kay (kayak)
- KCNQ (KCNQ potassium channel)
- kirre (kin of irre)
- Klf15 (Kruppel-like factor 15)
- kn (knot)
- l(2)gl (lethal (2) giant larvae)
- l(3)mbt (lethal (3) malignant brain tumor)
- Lkb1 (Lkb1 kinase)
- lolal (lola like)
- lwr (lesswright)
- Mad (Mothers against dpp)
- mbc (myoblast city)
- Mbs (Myosin binding subunit)
- Mcr (Macroglobulin complement-related)
- mei-41 (meiotic 41)
- mirr (mirror)
- Mo25 (Mo25)
- msn (misshapen)
- Mtl (Mig-2-like)
- Myo10A (Myosin 10A)
- mys (myospheroid)
- N (Notch)
- Nmt (N-myristoyl transferase)
- Npc1b (Niemann-Pick type C-1b)
- Nrx-IV (Neurexin IV)
- Orct2 (Organic cation transporter 2)
- Pak (p21-activated kinase)
- peb (pebbled)
- phtm (phantom)
- Pi3K92E (Phosphatidylinositol 3-kinase 92E)
- pnr (pannier)
- POSH (Plenty of SH3s)
- puc (puckered)
- pum (pumilio)
- put (punt)
- pyd (polychaetoid)
- Rab11 (Rab11)
- Rab30 (Rab30)
- Rala (Ras-like protein A)
- Rap1 (Rap1 GTPase)
- raw (raw)
- rhea (rhea)
- rho (rhomboid)
- Rho1 (Rho1)
- rib (ribbon)
- Rok (Rho kinase)
- scaf (scarface)
- scb (scab)
- scrib (scribble)
- scyl (scylla)
- Sec61alpha (Sec61 alpha subunit)
- SelG (Selenoprotein G)
- Sema1b (Semaphorin 1b)
- Sema5c (Semaphorin 5c)
- Shark (SH2 ankyrin repeat kinase)
- shd (shade)
- shg (shotgun)
- shot (short stop)
- sinu (sinuous)
- slpr (slipper)
- Smurf (SMAD specific E3 ubiquitin protein ligase)
- sns (sticks and stones)
- spi (spitz)
- sr (stripe)
- Src42A (Src oncogene at 42A)
- Src64B (Src oncogene at 64B)
- srp (serpent)
- stck (steamer duck)
- Tak1 (TGF-beta activated kinase 1)
- thr (three rows)
- Traf4 (TNF-receptor-associated factor 4)
- Traf6 (TNF-receptor-associated factor 6)
- tup (tailup)
- tws (twins)
- upd1 (unpaired 1)
- ush (u-shaped)
- Vav (Vav guanine nucleotide exchange factor)
- Vha13 (Vacuolar H[+] ATPase 13kD subunit)
- vib (vibrator)
- wal (walrus)
- Wee1 (Wee1 kinase)
- yrt (yurt)
- zfh1 (Zn finger homeodomain 1)
- zip (zipper)
